Organism: Homo sapiens
Source: Enrichr library TISSUES Curated 2025 (part 2 of 2)
Set type: genes or proteins expressed in a tissue or cell type
Resource: https://tissues.jensenlab.org/Search

Genes, continued:
MYLK, MYNN, MYO18A, MYO18B, MYO1D, MYO7A, MYO7B, MYO9A, MYOCD, MYOM3, MYOZ3, MYRIP, MYT1L, NAA38, NAA60, NACA, NACA2, NAE1, NAGLU, NAIP, NANOGNB, NANOS1, NANOS2, NAPB, NAPSA,
NASP, NAT10, NAXD, NBEA, NBPF11, NBPF3, NBPF4, NBR1, NCAM1, NCAM2, NCAPG, NCAPG2, NCBP1, NCEH1, NCKAP5, NCOA1, NCOA2, NCOA4, NCOA6, NCOA7, NCSTN, NDE1, NDN, NDRG3, NDUFA3,
NDUFAF3, NECAP2, NEDD1, NEDD4, NEDD4L, NEFH, NEGR1, NEIL1, NEIL2, NEK10, NEK2, NEK5, NEK8, NELFA, NELFE, NEMP2, NEU3, NEURL4, NFATC4, NFIB, NFIX, NFRKB, NFS1, NFX1, NFXL1,
NFYA, NGRN, NHERF2, NHLRC3, NHS, NIBAN2, NICN1, NID1, NINL, NIPBL, NISCH, NIT2, NKAP, NKIRAS2, NKX3-1, NLRC4, NLRP2, NLRP4, NMBR, NME5, NME9, NMUR1, NOG, NOMO2, NOP53,
NOSTRIN, NOTO, NOX5, NOXO1, NOXRED1, NPAT, NPC2, NPEPL1, NPFF, NPHP4, NPL, NPM1, NPNT, NPPA, NPY1R, NR2C1, NR2C2, NR4A2, NR6A1, NRAS, NRBP2, NRDC, NRM, NSG1, NSMCE3,
NSRP1, NSUN3, NSUN4, NSUN7, NT5C1B-RDH14, NT5C3A, NT5C3B, NT5DC1, NTF4, NTMT1, NTN1, NUB1, NUBPL, NUDCD2, NUDT16L1, NUF2, NUMB, NUP107, NUP153, NUP155, NUP160, NUP210, NUP210L, NUP214, NUP35,
NUP42, NUP43, NUP58, NUP62, NUP85, NUP98, NUS1, NUTM1, NXF2, NXF2B, NXF3, NXN, NXT2, OBI1, ODAD1, ODAD2, ODAD3, ODAD4, ODAPH, ODF1, ODF2, ODF2L, OGFRL1, OGN, OLA1,
OLFML2B, OOSP2, OPA3, OPALIN, OPLAH, OPTN, OR10A3, OR10A4, OR10AD1, OR10C1, OR10J1, OR10J5, OR10S1, OR11A1, OR12D3, OR13A1, OR13C5, OR1C1, OR1E1, OR1J2, OR1J4, OR1K1, OR1Q1, OR2A12, OR2A14,
OR2A5, OR2AG1, OR2AT4, OR2H1, OR2J3, OR2L2, OR2L3, OR2M3, OR2M4, OR2T2, OR2Z1, OR4C13, OR4D1, OR4D5, OR4F6, OR4K1, OR4M1, OR4M2B, OR51E1, OR51E2, OR51G1, OR51S1, OR52D1, OR52E8, OR52H1,
OR52I2, OR52K1, OR52N5, OR56A4, OR5A1, OR5A2, OR5B2, OR5C1, OR5H1, OR5H14, OR5K1, OR5L2, OR5T2, OR5V1, OR6B1, OR6F1, OR6K2, OR6Q1, OR6V1, OR6X1, OR7A10, OR7A5, OR7C1, OR7D4, OR8B8,
OR8D2, OR8G1, OR8J1, OR8K1, OR9A2, OR9A4, OR9K2, ORAI1, ORC3, ORC6, ORMDL2, ORMDL3, OSBP2, OSCAR, OSCP1, OSER1, OSGIN2, OSTM1, OTOA, OTOG, OTUD4, OTUD6A, OTUD7B, OTULIN, OVGP1,
OXCT2, P2RX2, P2RY12, P2RY14, P3H1, P4HA3, PAAF1, PABIR2, PABIR3, PABPC3, PABPC5, PACRG, PACSIN2, PAEP, PAFAH1B2, PAFAH2, PAIP2, PAK1IP1, PALB2, PALD1, PALS2, PANK2, PAOX, PAPLN, PAPOLA,
PAPOLB, PAQR3, PAQR7, PARD3, PARG, PARN, PARP11, PARP12, PARPBP, PARVG, PASD1, PAXBP1, PAXIP1, PBK, PBX4, PCBP2, PCDH20, PCDHA8, PCDHB13, PCDHB16, PCDHB7, PCDHB8, PCDHGA11, PCF11, PCGF5,
PCGF6, PCID2, PCIF1, PCM1, PCMT1, PCNP, PCNX4, PCP2, PCSK4, PCYT2, PDCD6IP, PDE11A, PDE1B, PDE3A, PDE4D, PDE5A, PDE8A, PDE8B, PDE9A, PDGFB, PDGFC, PDGFD, PDGFRA, PDHA2, PDIK1L,
PDILT, PDK2, PDK3, PDP2, PDPR, PDSS2, PDXDC1, PDXK, PDZD8, PDZRN3, PEDS1, PEF1, PEG10, PELI1, PELI2, PELO, PELP1, PEMT, PEX11B, PEX11G, PEX12, PEX19, PEX5, PFDN2, PFDN4,
PFKFB3, PFKFB4, PFKP, PFN1, PFN4, PGAP1, PGAP2, PGAP4, PGK1, PGK2, PGLYRP2, PGM3, PGRMC2, PHACTR4, PHB1, PHC2, PHC3, PHETA1, PHF13, PHF19, PHF7, PHLDB2, PHLDB3, PHTF2, PIAS2,
PIDD1, PIEZO2, PIF1, PIGB, PIGF, PIGL, PIGN, PIGO, PIGP, PIGT, PIGU, PIH1D2, PIK3C2G, PIK3C3, PIKFYVE, PILRB, PIM2, PIN4, PIP4K2C, PIP4P1, PIP5K1B, PITPNA, PITPNB, PITRM1, PIWIL1,
PIWIL2, PIWIL4, PKD1L1, PKD1L3, PKD2L1, PKD2L2, PKDREJ, PKMYT1, PLA1A, PLA2G2A, PLA2G6, PLAA, PLAAT1, PLAAT2, PLAAT3, PLAAT4, PLAAT5, PLAC9, PLAGL2, PLAT, PLBD2, PLCB1, PLCB2, PLCG1, PLCH1,
PLCL2, PLEKHA1, PLEKHB2, PLEKHG4, PLEKHH3, PLEKHJ1, PLEKHM2, PLEKHM3, PLEKHN1, PLK4, PLPP1, PLPP5, PLPP6, PLPPR5, PLS1, PLSCR2, PLSCR4, PLXDC1, PLXNA4, PLXNC1, PM20D1, PM20D2, PMFBP1, PMP2, PNKD,
PNLDC1, PNMA1, PNMA3, PNPLA6, PNPLA8, PNRC2, POC1A, POC1B, POC5, PODN, POFUT2, POFUT4, POGLUT3, POGZ, POLG2, POLGARF, POLK, POLL, POLR1A, POLR1B, POLR1G, POLR2A, POM121, POMT1, POMT2,
PON2, POPDC1, POTEE, POU2F3, POU4F2, POU5F2, PP2D1, PPEF1, PPFIBP2, PPIB, PPIL6, PPIP5K1, PPM1A, PPM1E, PPM1J, PPM1K, PPM1M, PPM1N, PPP1R12A, PPP1R12C, PPP1R13L, PPP1R18, PPP1R2, PPP1R2B, PPP1R2C,
PPP1R35, PPP1R36, PPP1R3F, PPP1R42, PPP2R1B, PPP2R2C, PPP2R2D, PPP2R5A, PPP2R5C, PPP2R5E, PPP3CB, PPP3CC, PPP3R2, PPP4R3C, PPP6R1, PPP6R2, PPP6R3, PPT1, PRAC1, PRAME, PRAP1, PRDM4, PRDM9, PRDX3, PRDX5,
PRELID2, PREPL, PRICKLE1, PRKAA1, PRKACB, PRKACG, PRKAG1, PRKAR1A, PRKAR1B, PRKAR2A, PRKAR2B, PRKCA, PRKCH, PRKCI, PRKCSH, PRKD1, PRKD3, PRKG1, PRKN, PRKRA, PRL, PRLR, PRM2, PRMT5, PRND,
PRNP, PROCA1, PROK1, PROK2, PROKR1, PROKR2, PRORP, PROSER3, PRPF31, PRPF38B, PRPF40B, PRPF6, PRPF8, PRPS1L1, PRPS2, PRR19, PRR7, PRRC1, PRRC2C, PRRT2, PRSS12, PRSS37, PRSS38, PRSS50, PRSS54,
PRSS57, PRSS58, PRSS8, PRUNE1, PSAPL1, PSD3, PSEN2, PSG3, PSIP1, PSMA1, PSMA3, PSMA5, PSMA6, PSMA8, PSMC1, PSMD1, PSMD12, PSMD14, PSMD2, PSMD5, PSMD6, PSMD8, PSTPIP2, PTBP3, PTGDS,
PTGES3, PTGR3, PTK2B, PTK7, PTMA, PTN, PTP4A1, PTP4A2, PTPDC1, PTPN12, PTPN2, PTPN3, PTPRA, PTPRG, PTPRK, PTRH2, PTTG1, PTX3, PUDP, PUF60, PUS1, PUS10, PUS7L, PWWP3B, PXDN,
PXDNL, PXT1, PXYLP1, QRICH2, QSER1, QSOX2, QTGAL, QTRT2, R3HDM2, RAB11FIP3, RAB11FIP4, RAB11FIP5, RAB18, RAB27B, RAB28, RAB2B, RAB33B, RAB37, RAB3GAP1, RAB3GAP2, RAB40C, RAB5B, RAB5C, RAB6A, RABEP1,
RABGEF1, RABIF, RABL3, RAD17, RAD21, RAD23A, RAD23B, RAD50, RAD51, RAD51AP2, RAD52, RAD54L, RAD9A, RAD9B, RADIL, RAG1, RAG2, RAI14, RALGAPB, RALGPS2, RALY, RANBP17, RANBP3, RANBP3L, RANBP9,
RANGRF, RAP1B, RAP2C, RAPGEF1, RAPGEF4, RARRES2, RARS2, RASA3, RASD1, RASGEF1C, RASGRP1, RASL12, RASSF6, RASSF8, RB1, RBAK-RBAKDN, RBBP5, RBBP8, RBL1, RBL2, RBM10, RBM15, RBM17, RBM19, RBM25,
RBM26, RBM28, RBM33, RBM34, RBM4, RBM44, RBM46, RBM48, RBM5, RBM7, RBMX, RBMXL2, RBMXL3, RBMY1D, RBMY1F, RBMY1J, RBPJ, RBPMS2, RBSN, RBX1, RC3H1, RCAN1, RCAN3, RCBTB1, RCBTB2,
RCC1, RCC1L, RCOR3, RDH11, REC114, RECQL4, RECQL5, REEP1, REEP6, REG3G, REP15, REST, RET, RETREG2, RETSAT, REV1, REV3L, REXO4, REXO5, RFC4, RFESD, RFFL, RFPL4B, RFWD3, RFX1,
RFX2, RFX3, RFX4, RFX5, RFX6, RFX7, RFXAP, RGL2, RGL4, RGMA, RGPD1, RGPD2, RGPD5, RGPD6, RGS11, RGS19, RGS22, RGS3, RGS7, RGSL1, RHBDD1, RHBDL2, RHEB, RHEBL1, RHOBTB1,
RHOT1, RHOXF1, RHOXF2, RHPN2, RIBC1, RIC1, RIC8B, RIGI, RIMBP3, RIMKLB, RINT1, RIPOR1, RIPPLY3, RLN1, RLN2, RMDN2, RMI1, RMI2, RMND1, RMND5A, RMP64, RNASE1, RNASE11, RNASE12, RNASE7,
RNASE9, RNASEH1, RNASEH2B, RNASEK, RNF113B, RNF114, RNF123, RNF125, RNF133, RNF138, RNF14, RNF141, RNF144B, RNF145, RNF146, RNF148, RNF168, RNF17, RNF182, RNF185, RNF19A, RNF212, RNF217, RNF32, RNF38,
RNF39, RNF4, RNF44, RNF6, RNFT1, RNFT2, RNPC3, RO60, ROMO1, ROPN1, ROPN1B, ROPN1L, RORA, RPAP1, RPGRIP1L, RPL10L, RPL15, RPL21, RPL22L1, RPL26, RPL3, RPL31, RPL35, RPL36A, RPL37A,
RPL41, RPLP2, RPP38, RPRD2, RPS10, RPS11, RPS12, RPS17, RPS20, RPS23, RPS26, RPS28, RPS3, RPS6, RPS6KA1, RPS6KC1, RPS6KL1, RPTOR, RRAD, RRP15, RRP1B, RSBN1, RSPH1, RSPH10B, RSPH10B2,
RSPH3, RSPH6A, RSPH9, RSPO2, RSRC1, RSRP1, RTCB, RTEL1, RTKN2, RTN4, RTTN, RUBCNL, RUNDC1, RUNDC3A, RUVBL2, RXFP4, S100A4, S100Z, S1PR3, SACK1F, SACK1H, SAMD12, SAMD14, SAMD9, SANBR,
SAP130, SARNP, SARS1, SASH3, SATL1, SAXO1, SAXO4, SAXO6, SAYSD1, SBNO2, SCAF11, SCAF4, SCAF8, SCAMP1, SCAND3, SCAPER, SCARB1, SCARF1, SCEL, SCML2, SCML4, SCNN1B, SCNN1D, SCUBE3, SCYL1,
SCYL3, SDC2, SDCCAG8, SDF2L1, SDF4, SDK2, SEC13, SEC14L1, SEC16A, SEC16B, SEC23A, SEC31A, SEC31B, SEC61A2, SEC63, SECISBP2, SECISBP2L, SEL1L2, SEL1L3, SELENBP1, SELENOO, SELENOW, SEMA3C, SEMA3D, SEMG1,
SEMG2, SENP1, SENP5, SENP6, SEPSECS, SEPTIN10, SEPTIN11, SEPTIN12, SEPTIN14, SEPTIN2, SEPTIN4, SEPTIN6, SEPTIN9, SERAC1, SERBP1, SERHL2, SERINC1, SERP1, SERPINA5, SERPINB5, SERPINB6, SERPINB9, SERPINE2, SERPING1, SERPINH1,
SESN2, SET, SETD2, SETD3, SETD4, SETD9, SETDB2, SETX, SF3B2, SF3B3, SF3B4, SF3B6, SFI1, SFMBT1, SFRP4, SFXN1, SGCE, SGMS1, SGMS2, SGO2, SGPL1, SGSH, SGSM2, SH2D3C, SH2D4A,
SH2D6, SH3D19, SH3RF2, SH3YL1, SHARPIN, SHB, SHBG, SHC4, SHCBP1, SHCBP1L, SHFL, SHISA2, SHISA3, SHISAL2A, SHMT1, SHOC1, SHOC2, SHTN1, SIAE, SIAH1, SIGLECL1, SIK3, SIKE1, SIMC1, SIN3A,
SIPA1L2, SIRAL2, SIRPD, SIRT1, SIRT2, SIRT3, SIRT4, SIRT5, SIRT7, SKA3, SKAP2, SKIDA1, SLA2, SLAIN1, SLAMF1, SLC10A1, SLC10A6, SLC10A7, SLC12A4, SLC12A6, SLC12A7, SLC14A2, SLC16A1, SLC16A10, SLC16A7,
SLC16A9, SLC19A1, SLC19A2, SLC1A6, SLC22A14, SLC22A16, SLC24A4, SLC25A1, SLC25A2, SLC25A21, SLC25A24, SLC25A27, SLC25A3, SLC25A30, SLC25A31, SLC25A32, SLC25A33, SLC25A35, SLC25A36, SLC25A39, SLC25A45, SLC26A2, SLC26A9, SLC27A3, SLC2A14,
SLC2A4RG, SLC2A5, SLC2A8, SLC30A3, SLC30A4, SLC30A9, SLC31A1, SLC35A5, SLC35F2, SLC35G3, SLC36A1, SLC36A2, SLC36A3, SLC38A12, SLC38A9, SLC39A10, SLC39A13, SLC39A2, SLC40A1, SLC41A1, SLC41A2, SLC41A3, SLC44A2, SLC44A4, SLC44A5,
SLC45A3, SLC45A4, SLC46A2, SLC46A3, SLC48A1, SLC4A10, SLC4A3, SLC4A4, SLC4A9, SLC60A2, SLC61A1, SLC66A2, SLC66A3, SLC6A16, SLC6A2, SLC6A8, SLC7A7, SLC8A2, SLC9B1, SLC9B2, SLC9C1, SLC9C2, SLCO2A1, SLCO3A1, SLCO6A1,
SLF1, SLF2, SLFNL1, SLIRP, SLIT3, SLK, SLPI, SLTM, SMAP1, SMARCA5, SMARCAD1, SMARCAL1, SMARCC1, SMARCE1, SMC1B, SMC4, SMC6, SMCHD1, SMCO3, SMCP, SMG5, SMG6, SMG7, SMG8, SMIM12,
SMIM14, SMIM20, SMIM22, SMN1, SMN2, SMNDC1, SMOC2, SMPD1, SMPD4, SMURF1, SMYD2, SMYD3, SNAI1, SNAP23, SNAP91, SNCAIP, SNIP1, SNN, SNRNP27, SNRNP48, SNRNP70, SNTA1, SNW1, SNX1, SNX10,
SNX11, SNX14, SNX17, SNX31, SOCS5, SOD2, SOFU1, SOHLH1, SOS1, SOSTDC1, SOX12, SOX30, SOX5, SOX6, SOX9, SP8, SPA17, SPACA1, SPACA3, SPACA4, SPACA5, SPACA5B, SPACA6, SPACA7, SPACA9,
SPAG1, SPAG11A, SPAG16, SPAG17, SPAG5, SPAG6, SPAG8, SPAG9, SPAM1, SPANXA1, SPANXA2, SPANXB1, SPANXD, SPATA1, SPATA16, SPATA17, SPATA18, SPATA19, SPATA2, SPATA20, SPATA21, SPATA22, SPATA2L, SPATA31A3, SPATA31A7,
SPATA31D1, SPATA31D3, SPATA31D4, SPATA31E1, SPATA31F1, SPATA32, SPATA33, SPATA4, SPATA46, SPATA6, SPATA7, SPATA9, SPATC1, SPATC1L, SPATS2, SPC25, SPCS2, SPDEF, SPDYE1, SPDYE2, SPDYE3, SPECC1, SPEF1, SPEF2, SPEM2,
SPG11, SPHK1, SPHK2, SPINK2, SPINK6, SPINT4, SPIRE1, SPMAP2, SPMIP10, SPMIP8, SPMIP9, SPO11, SPOCD1, SPOCK1, SPOUT1, SPPL2A, SPPL2B, SPPL2C, SPPL3, SPRTN, SPSB3, SPTY2D1, SPZ1, SRARP, SRCAP,
SREK1, SRL, SRP14, SRP19, SRPK3, SRPX, SRRM1, SRRM2, SRRT, SRSF1, SRSF12, SRSF2, SRSF5, SRSF7, SS18L1, SSMEM1, SSNA1, SSPN, SSR2, SSR3, SSUH2, SSX2, SSX2B, SSX2IP, SSX3,
ST13, ST14, ST7L, ST8SIA6, STAG3, STAM2, STARD5, STARD9, STAT1, STAT4, STEAP2, STIP1, STK10, STK25, STK31, STK33, STK36, STK39, STK40, STKLD1, STMN1, STOML1, STON1-GTF2A1L, STOX1, STPG1,
STPG3, STPG4, STRA6, STRBP, STRN4, STX2, STX4, STXBP3, SUB1, SUCLA2, SUCLG2, SUCO, SUFU, SUGP1, SUGP2, SULF1, SULT4A1, SUMF1, SUMF2, SUMO2, SUN1, SUN3, SUN5, SUPT16H, SUPT20H,
SUPT3H, SUPT4H1, SUPT6H, SUPV3L1, SUSD2, SUSD3, SUV39H2, SV2B, SWT1, SYCE1, SYCE2, SYCE3, SYCP1, SYCP2, SYCP2L, SYCP3, SYNE1, SYNE2, SYNGAP1, SYNJ2, SYPL1, SYPL2, SYT16, SYT8, SYTL2,
SZT2, TAB2, TAC1, TACC1, TACC2, TADA2A, TADA3, TAF11, TAF15, TAF1L, TAF5, TAF6L, TAF7L, TAF8, TAF9, TAGLN2, TAOK2, TAPBP, TAPT1, TARDBP, TARM1, TARS1, TASOR, TASOR2, TAX1BP1,
TBATA, TBC1D10B, TBC1D13, TBC1D14, TBC1D15, TBC1D22A, TBC1D26, TBC1D32, TBC1D3B, TBC1D3G, TBC1D3I, TBC1D4, TBC1D5, TBC1D7, TBCD, TBCE, TBK1, TBL2, TBPL1, TBX1, TBX21, TC2N, TCAP, TCP1, TCP10L,
TCP11, TCP11X2, TCTN1, TCTN3, TDRD1, TDRD10, TDRD12, TDRD3, TDRD5, TDRD6, TDRD7, TDRD9, TDRP, TEAD2, TECPR1, TECR, TEDC2, TEDDM1, TEKT1, TEKT2, TEKT3, TEKT4, TEKT5, TEKTL1, TELO2,
TENT4B, TENT5C, TENT5D, TERB1, TERB2, TES, TESK2, TESMIN, TEX10, TEX101, TEX11, TEX12, TEX13A, TEX13B, TEX14, TEX15, TEX19, TEX2, TEX28, TEX35, TEX38, TEX44, TEX55, TFAP2A, TFDP2,
TFG, TFIP11, TGFB1I1, TGFB3, TGFBR1, TGIF2LX, TGIF2LY, TGM3, TGM4, TGM5, TGOLN2, THADA, THAP12, THAP6, THAP8, THBS1, THBS2, THEMIS2, THOC2, THOC6, THOC7, THOP1, THPO, THRA, THRB,
THUMPD3, TIAM2, TICAM1, TIGD4, TIMM17A, TIMM23, TIMM8B, TIPARP, TJAP1, TJP2, TJP3, TK2, TKTL1, TKTL2, TLCD3B, TLCD5, TLE3, TLE4, TLE5, TLK1, TLK2, TLL1, TLR2, TLR3, TLR5,
TLR7, TM2D1, TM2D2, TM4SF19, TMBIM6, TMC1, TMC2, TMC5, TMCO5A, TMED5, TMEM106A, TMEM107, TMEM11, TMEM117, TMEM126A, TMEM127, TMEM132B, TMEM132C, TMEM135, TMEM156, TMEM161B, TMEM163, TMEM167A, TMEM167B, TMEM168,
TMEM18, TMEM182, TMEM185A, TMEM200B, TMEM209, TMEM217, TMEM220, TMEM234, TMEM239, TMEM245, TMEM25, TMEM254, TMEM266, TMEM270, TMEM31, TMEM42, TMEM63B, TMEM63C, TMEM64, TMEM67, TMEM68, TMEM71, TMEM97, TMOD3, TMPPE,
TMPRSS12, TMPRSS2, TMPRSS4, TMTC1, TNFAIP3, TNFRSF10D, TNFRSF6B, TNFRSF8, TNFSF4, TNKS, TNKS2, TNP1, TNRC6B, TNS2, TOB1, TOGARAM2, TOLLIP, TOM1L2, TOMM40, TOMM6, TOP1MT, TOP3A, TOPAZ1, TOPBP1, TOX4,
TP53BP2, TP53I11, TP53INP2, TP53RK, TP53TG3F, TP53TG5, TP63, TP73, TPCN2, TPD52L3, TPGS2, TPK1, TPM4, TPP2, TPRX1, TPTE, TPTE2, TPX2, TRA2A, TRAF5, TRAF6, TRAPPC11, TRAPPC2, TRAPPC8, TREX1,
TRIM10, TRIM11, TRIM14, TRIM17, TRIM22, TRIM24, TRIM27, TRIM36, TRIM37, TRIM39, TRIM42, TRIM45, TRIM49, TRIM6-TRIM34, TRIM60, TRIM61, TRIM69, TRIML1, TRIML2, TRMT10A, TRMT10C, TRMT112, TRMT1L, TRMT44, TRMT61A,
TRPC4AP, TRPC6, TRPM4, TRPM8, TRPS1, TRPV1, TRUB1, TRUB2, TSACC, TSC1, TSC22D1, TSC22D3, TSEN15, TSGA10, TSGA10IP, TSHZ2, TSHZ3, TSLP, TSNAX, TSPAN1, TSPAN31, TSPAN5, TSPY10, TSPYL1, TSPYL2,
TSPYL4, TSPYL5, TSPYL6, TSSK1B, TSSK2, TSSK3, TSSK4, TTBK1, TTBK2, TTC17, TTC21A, TTC21B, TTC23L, TTC28, TTC29, TTC3, TTC39A, TTC39C, TTC4, TTC7A, TTC8, TTI1, TTI2, TTK, TTLL1,
TTLL10, TTLL13, TTLL2, TTLL3, TTLL4, TTLL6, TTLL7, TTLL9, TUBA3D, TUBA3E, TUBE1, TUBG1, TUBGCP3, TUBGCP5, TULP2, TUT1, TVP23C-CDRT4, TWF1, TWF2, TWSG1, TXNDC16, TXNDC2, TXNDC9, TXNRD1, TXNRD2,
TYRO3, TYW1B, TYW3, UAP1, UBA2, UBA5, UBAP1, UBAP2, UBE2D2, UBE2D3, UBE2E2, UBE2G1, UBE2L3, UBE2R2, UBE2S, UBE3A, UBE3B, UBE3D, UBE4B, UBL3, UBL4B, UBN2, UBQLN3, UBQLNL, UBR2,
UBR3, UBR7, UBTF, UBXN10, UBXN11, UBXN7, UBXN8, UEVLD, UFL1, UFSP1, UGCG, UGGT2, UGT2B17, UGT3A1, UGT8, UHMK1, UHRF1, UHRF2, UIMC1, ULBP1, ULBP3, ULK2, ULK3, ULK4, UMODL1,
UNC119, UNC45A, UNC50, UNC5B, UNC80, UNK, UPF2, URI1, USF1, USO1, USP1, USP12, USP13, USP19, USP2, USP21, USP25, USP26, USP32, USP34, USP36, USP37, USP38, USP40, USP43,
USP44, USP46, USP47, USP6NL, USP7, USP8, USP9X, USP9Y, USPL1, UTP15, UTP6, VAMP2, VANGL1, VARS1, VARS2, VASH2, VCL, VCPIP1, VCPKMT, VEZT, VIM, VIPR1, VIRMA, VPREB3, VPS13A,
VPS35, VPS35L, VPS37A, VPS39, VPS41, VPS4B, VPS50, VPS51, VPS54, VPS72, VPS8, VRK2, VRK3, VSIG1, VSIG10, VSNL1, VTA1, VTCN1, VWA1, VWA3B, VWA5B1, WAC, WARS1, WASF1, WASF2,
WASHC2C, WASHC3, WASHC4, WBP2NL, WBP4, WDR13, WDR20, WDR24, WDR26, WDR35, WDR37, WDR41, WDR44, WDR45, WDR45B, WDR47, WDR48, WDR6, WDR62, WDR74, WDR75, WDR83OS, WDR93, WDSUB1, WEE1,
WFDC1, WFDC11, WFDC2, WHRN, WIPF2, WIPI1, WIPI2, WNT1, WNT2, WNT7B, WSCD2, WT1, WWP1, WWP2, XAF1, XIRP2, XK, XKR3, XKR9, XPA, XPC, XPNPEP3, XPO1, XPO5, XPO6,
XPO7, XPR1, XRCC2, XRN1, XRN2, XRRA1, XYLB, YOD1, YPEL1, YTHDF1, YTHDF2, YTHDF3, YWHAZ, YY1, ZAN, ZBBX, ZBTB10, ZBTB14, ZBTB17, ZBTB21, ZBTB26, ZBTB32, ZBTB33, ZBTB35, ZBTB37,
ZBTB39, ZBTB44, ZBTB46, ZBTB47, ZBTB6, ZBTB8A, ZBTB8B, ZC2HC1C, ZC3H13, ZC3H14, ZC3H18, ZC3HAV1L, ZCCHC13, ZCCHC14, ZCCHC17, ZCCHC4, ZCCHC8, ZCWPW1, ZDHHC13, ZDHHC17, ZDHHC19, ZDHHC20, ZDHHC21, ZDHHC23, ZDHHC3,
ZDHHC4, ZER1, ZFAND4, ZFP28, ZFP41, ZFP42, ZFP69, ZFP90, ZFP91, ZFPM2, ZFR, ZFX, ZFY, ZFYVE27, ZFYVE9, ZGLP1, ZGRF1, ZHX3, ZIM3, ZKSCAN2, ZKSCAN3, ZKSCAN8, ZMAT2, ZMPSTE24, ZMYM2,
ZMYM6, ZMYND10, ZMYND12, ZMYND15, ZMYND19, ZMYND8, ZNF10, ZNF100, ZNF106, ZNF107, ZNF133, ZNF135, ZNF140, ZNF160, ZNF165, ZNF169, ZNF177, ZNF18, ZNF181, ZNF184, ZNF19, ZNF202, ZNF207, ZNF212, ZNF219,
ZNF221, ZNF223, ZNF225, ZNF227, ZNF233, ZNF24, ZNF25, ZNF254, ZNF257, ZNF266, ZNF267, ZNF275, ZNF280C, ZNF284, ZNF300, ZNF302, ZNF318, ZNF324B, ZNF326, ZNF329, ZNF331, ZNF333, ZNF334, ZNF345, ZNF346,
ZNF347, ZNF383, ZNF384, ZNF385A, ZNF385B, ZNF395, ZNF398, ZNF415, ZNF419, ZNF420, ZNF431, ZNF433, ZNF436, ZNF439, ZNF443, ZNF451, ZNF454, ZNF473, ZNF474, ZNF479, ZNF480, ZNF487, ZNF490, ZNF501, ZNF502,
ZNF507, ZNF510, ZNF511, ZNF512, ZNF512B, ZNF513, ZNF518B, ZNF532, ZNF541, ZNF543, ZNF546, ZNF547, ZNF548, ZNF550, ZNF551, ZNF552, ZNF555, ZNF564, ZNF565, ZNF567, ZNF568, ZNF571, ZNF575, ZNF577, ZNF580,
ZNF586, ZNF595, ZNF596, ZNF599, ZNF606, ZNF607, ZNF608, ZNF610, ZNF611, ZNF618, ZNF626, ZNF638, ZNF652, ZNF653, ZNF658, ZNF667, ZNF672, ZNF676, ZNF677, ZNF678, ZNF679, ZNF680, ZNF683, ZNF687, ZNF692,
ZNF700, ZNF701, ZNF704, ZNF705A, ZNF705B, ZNF709, ZNF711, ZNF714, ZNF716, ZNF726, ZNF730, ZNF732, ZNF736, ZNF746, ZNF77, ZNF772, ZNF776, ZNF782, ZNF785, ZNF8, ZNF814, ZNF816, ZNF829, ZNF839, ZNF84,
ZNF841, ZNF846, ZNF879, ZNF92, ZNF93, ZNG1E, ZNHIT3, ZNHIT6, ZNRF1, ZNRF4, ZPBP, ZPBP2, ZPLD1, ZRANB1, ZRANB3, ZSCAN2, ZSCAN21, ZSCAN29, ZSCAN5A, ZSWIM2, ZSWIM3, ZWILCH, ZXDC

Gene set: MALE REPRODUCTIVE SYSTEM
